# TBX20 (T-box transcription factor 20)

Organism: Homo sapiens
Source: ChEA3 tissue library, adipose
Content: genes co-expressed with the factor in samples of this tissue

Co-expressed genes (300):
RP11-415I12.2 CDH19 CYSLTR2 COL4A4 C7 PXDNL COL4A3 MCL1 FOS JUNB NR4A3 RP11-86K22.1 ADAMTS9 SEMA4A ADAMTS4 TRIB1 HBEGF CSRNP1 OSM FOSL2 SOCS3 PGAP1 SLC2A3 CHD1 RP11-747H7.1
PDE4B ADAMTS1 IGHV2-26 MARK2P8 ZNF331 PPP1R15B NAMPT RP11-293A21.2 PDCD1 NR4A1 IGHV3-64 IGLV2-11 C11orf91 RPL3P6 SIK1 UBE2CP3 LONRF3 OR52N1 GRID2 GPRC5D ARID5A STAB2 ETS2 IGHA1 OR52N5
CD69 PLA2G5 THBD RP11-16E23.4 LETM2 BANF1P1 RYR2 IGHG2 PTN RP11-342F17.1 SCN7A KDM6B ACSM6 ZNF460 MYC ARAP2 RP11-631M6.3 C3 STAB1 OR56B2 RP11-354B3.1 ITGB3BP NFKBIZ PEBP1P3 PROX1
RANBP2 RP11-274J7.3 IGHV4-59 SAMSN1 RPL12P31 IGHV3-21 GPRC5A DUSP2 NR4A2 USP36 SLC25A25 RP5-916O11.3 JMJD1C GSTM3P2 NLRP3 PLCG2 C5orf58 CREM RP11-391L3.5 IGHV4-4 EGR2 IGHV3-66 CEMIP2 LONRF2 DUSP1
RP11-392A14.9 TRA2B CCDC141 TREML5P RP11-43D4.2 GPR132 ITPR1 RNF152 NFKBID FOSB CH17-60O17.5 IGKV1-33 CTD-2036J7.1 BLZF2P CHSY1 RPL4P6 RPS16P5 OR52N3P IGLV1-40 GATA4 SERTAD1 ADGRB3 RP1-229K20.8 MPZL2 CXCR6
RP1-47A17.1 INMT TREML4 IGHV4-39 CCL21 MAP3K8 IGHG4 PLCXD3 RP11-486B10.4 SPATA31G1 RP11-767L7.1 SBNO2 SLFNL1 IGLC1 IGHV4-55 IGLV2-23 AC012314.19 IGLV3-10 COL6A6 PDCL3P5 IGHV3-23 C11orf96 EMP1 QRFP IGLV1-51
COLGALT2 AC109486.1 AC096921.2 IGHJ5 GOLGA5P1 IGKC IGKV3-15 MAP3K14 ALDH7A1P2 KLF4 ARC IGLL5 RPS20P22 RP1-229K20.5 PPRC1 RP1-136J15.1 CYB5D1 IGHV3-74 GAS7 FAIM2 RP11-77O7.1 MRPS33P2 ITGB8 LMNA MAT2A
IGLV1-44 BACH1 RPS20P15 ADAMTSL2 C2orf66 IGHV3-48 EIF4EP1 C3orf36 AC068491.3 IGHG3 IQCF2 F13A1 NFATC1 IGHA2 AL136097.1 PRDX3P1 RARB PLAUR SLC25A44 RP11-254B13.4 CCL2 TVP23CP1 SPTBN1 CRB2 TMEM14EP
IGHV2-5 RP1-168P16.3 DLC1 IGKV3-20 WDFY4 SUMO2P8 IGKV2-30 AC002543.2 IGHV3-7 PLK3 NFATC2 IGHV4-28 RRP12 CXCL2 ITLN1 TLL1 CH17-212P11.4 IGSF9B IGKJ5 IGHV4-61 IGLV3-25 STAT3 RP11-629O1.3 IGLV6-57 ETF1P2
RP11-456P18.2 IL4R PTPRE SELE IGLV2-8 AC079807.3 IGLV3-19 IGKV4-1 AC005105.2 SLC7A5P1 MIDN LIPN ZNF728 EGR3 EZR KCNK5 PIM1 IL12RB2 AHNAK ART4 IGLV1-47 ZFP36 DDX21 RP11-367H5.8 MZB1
TMOD2 IGKV1-27 NRXN1 TAF4B RP11-665C16.1 MINDY4 GADD45B SAMD11P1 IGHJ4 RFX2 RELT PLSCR2 C2CD4B NFKB1 IGHV3-33 IGKV2-28 IL17REL PTPRS IGHV3-15 IER2 ADAM8 FBXW4P1 CFB ARID5B S1PR3
IGHV1-18 CXCR4 IGHV1-46 ITPKC SH3TC1 RP11-453N18.1 ASTL PPP1R15A RP11-428L21.2 IGKV3-11 RALGAPA2 LDLR AKAP13 SYNE1 RP11-753B7.2 CCNB1IP1P3 RPL21P23 CGNL1 AC010240.2 TSC22D2 CCL4L2 RP11-120K18.3 GATA6 EPHA6 ELL
